Compound: DEAE-CELLULOSE
Species: Homo sapiens
Database: DSigDB
Evidence: text mining of abstracts

Genes named with it (8):
- PKD1P2 (polycystin 1, transient receptor potential channel interacting pseudogene 2): PMID 23662447, 22708346, 22453806, 22545353, 20518346, 20378319
- TNF (tumor necrosis factor): PMID 20132044, 19800909, 24680807, 20074671, 23291534
- CSN2 (casein beta): PMID 21388873, 20129076, 21484809, 21379398, 21706070, 20717713
- MPO (myeloperoxidase): PMID 20518347, 22013530, 23330392, 22862820, 22232901, 24250715
- PRSS3 (serine protease 3): PMID 20405833, 23500710, 24338707, 20144543, 20617140, 21468674
- LCN1 (lipocalin 1): PMID 22828792, 23553105, 22579870, 21845748, 20850111
- EFEMP2 (EGF-like fibulin extracellular matrix protein 2): PMID 21309741, 20729048, 24220107, 22068498, 20617140, 21468674
- F9 (coagulation factor IX): PMID 21388873, 24338707, 20129076, 22014786, 20921985, 21706070
